# regulation of skeletal muscle tissue growth

Organism: Homo sapiens
Source: Gene Ontology annotations
Aspect: biological process
Evidence codes: IEA electronic annotation; ISS sequence or structural similarity

Any process that modulates the frequency, rate or extent of skeletal muscle growth.

Genes annotated directly (1):
- DLL1 (delta like canonical Notch ligand 1): involved in, ISS; IEA

Further genes annotated to more specific terms (4):
- ACTN3 (actinin alpha 3)
- IGF2 (insulin like growth factor 2)
- MSTN (myostatin)
- NACA (nascent polypeptide associated complex subunit alpha)

Identifier: GO:0048631
Parent terms: is a regulation of developmental growth
Regulates: regulates skeletal muscle tissue growth
Child terms with annotated genes: negative regulation of skeletal muscle tissue growth (1); positive regulation of skeletal muscle tissue growth (4)
